alpha-2-plasmin inhibitor deficiency
Danio rerio, Alliance of Genome Resources disease annotations

A hemorrhagic disease that has material basis in mutation in the PLI gene. It is characterized by a hemorrhagic tendency presenting from childhood with prolonged bleeding and ecchymoses following minor trauma and spontaneous bleeding episodes.

Identifier: DOID:0060601
Synonyms: antiplasmin deficiency; anti-plasmin deficiency, congenital; antiplasmin deficiency, congenital; plasmin inhibitor deficiency; SERPINF2-related condition
Parent terms: is a autosomal recessive disease; is a hemorrhagic disease
Evidence codes: IEA electronic annotation

Associated genes (2):
- serpinf2a (serpin peptidase inhibitor, clade F (alpha-2 antiplasmin, pigment epithelium derived factor), member 2a): implicated via orthology, IEA based on SERPINF2 (Hsa), Serpinf2 (Mmu)
- serpinf2b (serpin peptidase inhibitor, clade F (alpha-2 antiplasmin, pigment epithelium derived factor), member 2b): implicated via orthology, IEA based on SERPINF2 (Hsa), Serpinf2 (Mmu)
